fibrinogen binding
Macaca mulatta, Gene Ontology annotations

Binding to fibrinogen, a highly soluble hexameric glycoprotein complex that is found in blood plasma and is converted to fibrin by thrombin in the coagulation cascade.

Identifier: GO:0070051
Parent terms: is a protein-containing complex binding
Aspect: molecular function
Evidence codes: IBA biological aspect of ancestor; IEA electronic annotation

Genes annotated directly (1):
- ITGB3 (integrin subunit beta 3): contributes to, IBA

Genes annotated directly: enables, IEA (5):
- CD47 (CD47 molecule)
- CDH5 (cadherin 5)
- FBLN1 (fibulin 1)
- MFAP2 (microfibril associated protein 2)
- THBS1 (thrombospondin 1)
